# SARS Perturbation 143 Down Genes from GEN3VA Mouse Lung; Accession: GSE68820 Platform: GPL7202 Entry 4

Organism: Mus musculus
Source: Enrichr library COVID-19 Related Gene Sets 2021
Set type: gene sets from coronavirus studies: infection signatures, host interactors and screen hits
Resource: https://maayanlab.cloud/covid19/

Genes (136):
Tshb, Scn1a, Igdcc4, Gal3st4, Iqch, Cpb1, Gpt, Hepacam2, Ucp3, Cpn2, Pnliprp1, Scube2, Spag4, Hcn1, Cd59a, Kazald1, CYP2F1, Cnpy1, Mamdc2, Pcolce2, Scn7a, Shisa2, Nrn1, Kcna6, Cpa3,
Tmed6, Ces1g, Slc35f3, Ppp2r2c, Rtn2, Dbp, Sfrp2, Cdh16, Sord, Alox5, Frem2, Ackr4, Lgals12, Inmt, Neto1, Hpcal4, Nap1l5, Zfp711, Slc6a15, Negr1, Map2k6, Ddc, Colgalt2, Upk3a, Veph1,
Tril, Lrrc17, Chst8, Tmt1a, Gdf1, Slc3a1, Atp13a4, Smo, Spaca1, Gdf10, Snai2, C1qtnf3, Hsbp1l1, Kcnip4, Adipoq, Tinag, Entpd8, Fn3k, Calml3, Ptgfr, Chp2, Vstm2a, Fmo3, Svopl, Ndp,
Wnt2, Cthrc1, Myh7, Fabp1, Retn, Cdh22, Cst8, Gpr155, P2rx6, Rbp7, Psd2, Cdh26, Pabpc4l, Wnt10b, Rimklb, Itga8, Cd163, Bex1, Ypel1, Atp2b2, Krt15, Thrsp, Lgi3, Ephx1, Lrat,
Hlf, Pgpep1l, Slc4a5, Gpr34, Glt8d2, Pipox, SIGLEC8, Celf5, Ociad2, Per3, Scn3a, Epha1, Sptb, S100g, Cidec, Aass, Slc15a1, Zfp704, Ephb6, Dgkb, Dixdc1, Tmem45b, Cnga1, Gsg1l, Efna2,
Tnnc2, Cyp2e1, Wif1, Slc7a10, Hmgcs2, Krt5, Angptl2, Pon1, Lctl, Kcnj3, Ca3

Study: GSE68820
